Organism: Schizosaccharomyces pombe
Source: Gene Ontology annotations
Aspect: cellular component
Evidence codes: IBA biological aspect of ancestor; IDA direct assay; IEA electronic annotation; IPI physical interaction

Genes annotated directly (4):
- cdc4: part of, IDA PMID:10364209; IDA PMID:15504913; IPI with myo2 PMID:15504913; IBA; 1 more
- myo2: part of, IDA PMID:10364209; IDA PMID:15504913; IBA
- myp2: part of, IBA
- rlc1: part of, IPI with myo2 PMID:15504913; IBA

GO term: myosin II complex
A myosin complex containing two class II myosin heavy chains, two myosin essential light chains and two myosin regulatory light chains. Also known as classical myosin or conventional myosin, the myosin II class includes the major muscle myosin of vertebrate and invertebrate muscle, and is characterized by alpha-helical coiled coil tails that self assemble to form a variety of filament structures.
Identifier: GO:0016460
Parent terms: is a myosin complex
